Organism: Homo sapiens
Source: Gene Ontology annotations
Aspect: molecular function
Evidence codes: EXP inferred from experiment; IEA electronic annotation

Genes annotated directly (1):
- DAO: enables, EXP PMID:16616139; EXP PMID:20567862; EXP PMID:20603179; EXP PMID:22203986; 11 more

GO term: glycine oxidase activity
Catalysis of the reactions: (1) glycine + H2O + O2 = glyoxylate + NH4+ + H2O2; (2) D-alanine + H2O + O2 = pyruvate + NH4+ + H2O2; (3) sarcosine + H2O + O2 = glyoxylate + methylamine + H2O2; (4) N-ethylglycine + H2O + O2 = glyoxylate + ethylamine + H2O2.
Identifier: GO:0043799
Synonyms: glycine:oxygen oxidoreductase (deaminating)
Parent terms: is a D-amino-acid oxidase activity
